Organism: Rattus norvegicus
Source: Gene Ontology annotations
Aspect: biological process
Further genes annotated only to more specific terms: 704
Evidence codes: IDA direct assay; IEA electronic annotation; ISO sequence orthology

Genes annotated directly (3):
- Mmp14 (matrix metallopeptidase 14): involved in, IEA
- Pdpn (podoplanin): acts upstream of or within, IDA PMID:12853470
- Pgf (placental growth factor): involved in, IEA

Genes annotated directly: acts upstream of or within, ISO (7):
- Gata6 (GATA binding protein 6)
- Lgr4 (leucine-rich repeat-containing G protein-coupled receptor 4)
- Bmp7 (bone morphogenetic protein 7)
- Gbx2 (gastrulation brain homeobox 2)
- Gata4 (GATA binding protein 4)
- Foxa1 (forkhead box A1)
- Wnt4 (Wnt family member 4)

GO term: tube morphogenesis
The process in which the anatomical structures of a tube are generated and organized. Epithelial and endothelial tubes transport gases, liquids and cells from one site to another and form the basic structure of many organs and tissues, with tube shape and organization varying from the single-celled excretory organ in Caenorhabditis elegans to the branching trees of the mammalian kidney and insect tracheal system.
Identifier: GO:0035239
Parent terms: is a anatomical structure morphogenesis; part of tube development
Child terms with annotated genes: tube formation (179); blood vessel morphogenesis (404); digestive tract morphogenesis (56); semicircular canal morphogenesis (10); branching morphogenesis of an epithelial tube (171); cloacal septation (2); bronchus morphogenesis (2); bronchiole morphogenesis (1); epithelial tube morphogenesis (376); ureter morphogenesis (9)
